regulation of generation of precursor metabolites and energy
Caenorhabditis elegans, Gene Ontology annotations

Any process that modulates the frequency, rate or extent of the chemical reactions and pathways resulting in the formation of precursor metabolites, substances from which energy is derived, and the processes involved in the liberation of energy from these substances.

Identifier: GO:0043467
Parent terms: is a regulation of metabolic process
Regulates: regulates generation of precursor metabolites and energy
Child terms with annotated genes: regulation of glycolytic process (4); regulation of cellular respiration (5); regulation of glycogen metabolic process (2)
Aspect: biological process
Evidence codes: IMP mutant phenotype

Genes annotated directly (1):
- hlh-2 (Helix-loop-helix protein hlh-2): involved in, IMP PMID:32203922

Further genes annotated to more specific terms (11):
CC8.2, aakg-1, aakg-3, H18N23.2, phb-1, etfr-1, phb-2, aakg-2, aakg-4, nol-53, eral-1
